Organism: Homo sapiens
Source: Enrichr library Elsevier Pathway Collection
Set type: genes taking part in a curated pathway
Resource: http://www.transgene.ru/disease-pathways/

Genes (41):
AXL, CD14, FOS, GAS6, IFNA1, IFNAR1, IFNAR2, IKBKB, IKBKE, IL12A, IL12B, IL6, IRAK1, IRAK4, IRF3, IRF5, IRF7, JAK1, JUN, MAP2K3, MAP2K4, MAP3K5, MAP3K7, MAPK1, MAPK8,
MYD88, NFKBIA, PROS1, SOCS1, SOCS3, STAT1, TBK1, TICAM1, TICAM2, TIRAP, TLR3, TLR4, TLR9, TNF, TRAF6, TYK2

Set: AXL Receptor Inhibits Macrophages and Dendritic Cells Function
